Organism: Rattus norvegicus
Source: Gene Ontology annotations
Aspect: molecular function
Evidence codes: ISO sequence orthology

Genes annotated directly (3):
- LOC134485234 (cytochrome P450 2C6-like): enables, ISO
- Cyp2c6v1l1 (cytochrome P450, family 2, subfamily C, polypeptide 6, variant 1 like 1): enables, ISO
- Cyp2c6 (cytochrome P450, family 2, subfamily C, polypeptide 6): enables, ISO

GO term: (S)-limonene 6-monooxygenase activity
Catalysis of the reaction: (4S)-limonene + O2 + reduced [NADPH--hemoprotein reductase] = (1S,5R)-carveol + H+ + H2O + oxidized [NADPH--hemoprotein reductase].
Identifier: GO:0018675
Synonyms: (-)-limonene 6-monooxygenase activity; limonene 6-hydroxylase activity
Parent terms: is a oxidoreductase activity, acting on paired donors, with incorporation or reduction of molecular oxygen, reduced flavin or flavoprotein as one donor, and incorporation of one atom of oxygen; is a limonene monooxygenase activity
